Organism: Homo sapiens
Source: Harmonizome dataset DISEASES Text-mining Gene-Disease Association Evidence Scores
Set type: disease
Association: gene-disease associations from automated text-mining of biomedical literature
Measurement: association by text-mining

Genes (225):
SS18, SSX1, SSX2B, TLE1, SSX4B, SSX4, SS18L1, SSX5, CD34, FLI1, EWSR1, SSX3, SS18L2, SSX2, CD99, SSX2IP, KRT7, FZD10, MYOG, CALB2, SMARCB1, TBC1D25, ZNF41, ZNF81, NCAM1,
RBM14, PAX3, ELF3, BCL2, SMARCA2, CDH1, PAX7, RSPH6A, SYP, SOX10, MET, ATF2, RAB3IP, WT1, IGF1R, ANO1, MLLT10, FUS, KCNK12, KCNH3, CDCA2, CDK16, DOK5, TFE3, TLE2,
ZNF222, TP53, HMGA2, RSPH4A, NAB2, MYOD1, TSN, PRRC2A, ENO2, SCRN1, CTAG1A, MCRIP2, ATF1, CTAG1B, KIF18A, B3GAT1, KCTD12, CLEC18C, BAX, SYT4, OLFM1, REPS2, CLEC18A, SMARCA4, CCND1,
BAGE2, BMI1, KRT13, MDM2, PDGFRA, NCOA6, SYCP1, MYL1, OAT, OSCAR, RAB40AL, DNM3, IGF2, SALL2, ETV1, YEATS4, ANKRD2, HBA1, PRAME, KCNIP4, MIB1, CLDN10, PTGER4, USP6, PIAS4,
HBA2, ERBB2, FBXO17, CREB3L1, DAXX, SMARCA5, EGR1, HDAC9, GAB1, RASSF1, CNTNAP1, FOXL1, BAP1, CALD1, EGFR, CREB3L2, MB, BANF1, FXYD5, KIT, ETS2, PCNA, F8, CLDN7, LHX4,
ETV4, KITLG, KIF14, BIRC5, MIRLET7E, KRT5, UBA1, SCYL1, ANGPTL2, ESR1, DVL3, MED1, LACTB, GFAP, NCOA3, SH3GL1, H3-7, H3-3B, H3-3A, AKT1, ALK, SOX5, ABCB1, COL1A1, STAT6,
MTOR, SOX2, KRT8, PROM1, PTEN, CD248, MUC4, PTPRC, MKI67, BTNL2, CTNNB1, CDKN1A, ARID1B, CDK4, HMBS, SATB2, HGF, TPRG1L, ABCC1, NF1, RAB3A, BCL2A1, PDGFB, CDKN2A, MIR183,
NES, SMUG1, MYCN, PGR, PAX8, KRT3, FOXD3, NR4A3, CYS1, NR0B1, MIR214, HLA-A, MAGEA4, PDPN, NUTM1, NYX, PIK3CA, PCSK1, CDAN1, CLDN1, APPL1, SUV39H1, FUT4, DVL1, MYEF2,
IGFBP2, CALR, CDH2, ISL1, PAEP, MCF2, MAG, PGLS, CLDN5, GAP43, CLDN4, AQP1, EZR, PROS1, KRT18, MBP, OCLN, CDX2, TJP1, RUNX2, NKX2-1, KRT19, TNC, KDR, BACE1

Gene list: synovium cancer
